# Basal cells

Organism: Homo sapiens
Source: PanglaoDB
Organ: Epithelium
Germ layer: Mesoderm

Canonical markers (9):
KRT6B, KRT5, LAMB3, LAMC2, TP63, KRT14, KRT15, MYLK, BMP7

Other markers (47):
- ACADVL (acyl-CoA dehydrogenase very long chain)
- ACTG2 (actin gamma 2, smooth muscle)
- ALKBH7 (alkB homolog 7, RNA demethylase)
- ANXA11 (annexin A11)
- BACE2 (beta-secretase 2)
- BCL2 (BCL2 apoptosis regulator)
- BNIP3 (BCL2 interacting protein 3)
- CAPN1 (calpain 1)
- CDH3 (cadherin 3)
- CTNNB1 (catenin beta 1)
- DNPH1 (2'-deoxynucleoside 5'-phosphate N-hydrolase 1)
- DPP7 (dipeptidyl peptidase 7)
- DUSP23 (dual specificity phosphatase 23)
- FBXO32 (F-box protein 32)
- GAPDHP1 (glyceraldehyde-3-phosphate dehydrogenase pseudogene 1)
- GYPC (glycophorin C (Gerbich blood group))
- HEBP2 (heme binding protein 2)
- ILK (integrin linked kinase)
- IRF6 (interferon regulatory factor 6)
- ITGA2 (integrin subunit alpha 2)
- ITGA3 (integrin subunit alpha 3)
- ITGB4 (integrin subunit beta 4)
- ITGB6 (integrin subunit beta 6)
- KRT17 (keratin 17)
- KRT23 (keratin 23)
- METTL5 (methyltransferase 5, N6-adenosine)
- MMP7 (matrix metallopeptidase 7)
- MT1E (metallothionein 1E)
- MT1L (metallothionein 1L (pseudogene))
- MT1X (metallothionein 1X)
- MT2P1 (metallothionein 2 pseudogene 1)
- NNMT (nicotinamide N-methyltransferase)
- OPTN (optineurin)
- PKP3 (plakophilin 3)
- PLAU (plasminogen activator, urokinase)
- PLP2 (proteolipid protein 2)
- RAB13 (RAB13, member RAS oncogene family)
- RAB38 (RAB38, member RAS oncogene family)
- RARRES1 (retinoic acid receptor responder 1)
- S100A14 (S100 calcium binding protein A14)
- SERINC2 (serine incorporator 2)
- SLC16A3 (solute carrier family 16 member 3)
- SLC25A37 (solute carrier family 25 member 37)
- SPHK1 (sphingosine kinase 1)
- SRSF4 (serine and arginine rich splicing factor 4)
- TMEM14A (transmembrane protein 14A)
- TYMP (thymidine phosphorylase)
